# smooth muscle cell migration

Organism: Drosophila melanogaster
Source: Gene Ontology annotations
Aspect: biological process
Evidence codes: IBA biological aspect of ancestor

The orderly movement of a smooth muscle cell from one site to another, often during the development of a multicellular organism.

Genes annotated directly (1):
- CG5114 (uncharacterized protein): involved in, IBA

Identifier: GO:0014909
Parent terms: is a muscle cell migration
